Organism: Danio rerio
Source: FishEnrichr library GO Cellular Component 2018
Set type: genes annotated to a Gene Ontology cellular component

Genes (9):
- anapc1 (anaphase promoting complex subunit 1)
- anapc10 (anaphase promoting complex subunit 10)
- anapc11 (APC11 anaphase promoting complex subunit 11 homolog (yeast))
- anapc15 (anaphase promoting complex subunit 15)
- anapc2 (anaphase promoting complex subunit 2)
- anapc4 (anaphase promoting complex subunit 4)
- anapc5 (anaphase promoting complex subunit 5)
- cdc26 (cell division cycle 26 homolog)
- ube2s (ubiquitin-conjugating enzyme E2S)

Gene set: anaphase-promoting complex (GO:0005680)
